normal histone H3-K56 acetylation during mitotic G2/M phase
Schizosaccharomyces pombe, PomBase single-locus phenotype annotations

A cellular process phenotype observed during the G2/M phase of the mitotic cell cycle in which acetylation of lysine at position 56 of histone H3 is normal (i.e. indistinguishable from wild type).

Identifier: FYPO:0008221
Parent terms: is a normal histone H3-K56 acetylation during vegetative growth

Genes whose perturbation gives this phenotype (2):
- alp13 (Clr6 histone deacetylase complex, chromodomain subunit Alp13/Eaf3): alp13delta (deletion, Western blot assay) PMID:27268234
- set2 (histone lysine H3-K36 methyltransferase Set2): set2delta (deletion, Western blot assay) PMID:27268234
